# regulation of neurotransmitter uptake

Organism: Macaca mulatta
Source: Gene Ontology annotations
Aspect: biological process
Evidence codes: IEA electronic annotation

Any process that modulates the frequency, rate or extent of the directed movement of a neurotransmitter into a neuron or glial cell.

Genes annotated directly (2):
- DRD2 (dopamine receptor D2): involved in, IEA
- FLOT1 (flotillin 1): involved in, IEA

Further genes annotated to more specific terms (7):
ITGB3 NOS1 SLC17A8 PRKN SNCA GPM6B RAB3B

Identifier: GO:0051580
Synonyms: regulation of neurotransmitter import; regulation of neurotransmitter reuptake
Parent terms: is a regulation of neurotransmitter transport
Regulates: regulates neurotransmitter uptake
Child terms with annotated genes: negative regulation of neurotransmitter uptake (3); positive regulation of neurotransmitter uptake (3); regulation of dopamine uptake involved in synaptic transmission (2); regulation of serotonin uptake (4); regulation of glutamate uptake involved in transmission of nerve impulse (1)
